Phenotype: Poorly ossified vertebrae
Species: Homo sapiens
Database: Human Phenotype Ontology gene annotations
Description: Decreased ossification of the vertebral bodies.
Identifier: HP:0100856
Parent terms: is a Absent or minimally ossified vertebral bodies
Child terms with annotated genes: Poorly ossified cervical vertebrae (1)

Genes with this phenotype in their diseases (2):
- FLNB (filamin B): Boomerang dysplasia (ORPHA:1263, very frequent)
- VPS35L (VPS35 endosomal protein sorting factor like): Ritscher-Schinzel syndrome 3 (OMIM:619135, 1/1)

Further genes annotated to more specific terms (1):
SOX9
